Organism: Homo sapiens
Source: Enrichr library Azimuth Cell Types 2021
Set type: marker genes of a cell type
Resource: https://azimuth.hubmapconsortium.org/

Genes (10):
- ANKS1B (ankyrin repeat and sterile alpha motif domain containing 1B)
- EREG (epiregulin)
- GRIA1 (glutamate ionotropic receptor AMPA type subunit 1)
- IGDCC3 (immunoglobulin superfamily DCC subclass member 3)
- IQGAP2 (IQ motif containing GTPase activating protein 2)
- NECAB1 (N-terminal EF-hand calcium binding protein 1)
- PTPRD (protein tyrosine phosphatase receptor type D)
- SLC22A3 (solute carrier family 22 member 3)
- TAC3 (tachykinin precursor 3)
- VIP (vasoactive intestinal peptide)

Gene set: VIP+ IGDCC3+ Layer 3-5 GABAergic Neuron CL0000617
